# congenital disorder of glycosylation type IIo

Organism: Rattus norvegicus
Source: Alliance of Genome Resources disease annotations
Evidence codes: IEA electronic annotation

A congenital disorder of glycosylation type II that has material basis in an autosomal recessive mutation of the CCDC115 gene on chromosome 2q21.1.

Associated genes (1):
- Vma22 (vacuolar ATPase assembly factor VMA22): implicated via orthology, IEA based on VMA22 (Hsa), VMA22 (Sce)

Identifier: DOID:0070267
Synonyms: carbohydrate deficient glycoprotein syndrome type IIo; CCDC115-CDG; CCDC115-RELATED CONDITION; CDG2O; CDG IIo; CDGIIo
Parent terms: is a congenital disorder of glycosylation type II; is a autosomal recessive disease
